Carcinoid tumor
Homo sapiens, Enrichr library Rare Diseases GeneRIF ARCHS4 Predictions

Set type: genes associated with a disease
Resource: https://www.ncbi.nlm.nih.gov/gene/about-generif

Genes (200):
RUSF1, ATXN7L3, LZTS2, TNRC18, GCN1, SBF1, INCENP, YKT6, TAOK2, MLLT1, AP1S1, CDC42BPB, NCOR2, FSCN1, DGCR2, RPS6KA4, KLC2, PLXNA1, PTPA, HNRNPUL2-BSCL2, PHRF1, GANAB, LRP5, CTNND1, DVL1,
PRRC2B, LMNA, SLC39A7, SLC4A2, GIPC1, INF2, MOGS, FBXL19, MINK1, MGAT4B, DAB2IP, KHSRP, IRAK1, ATN1, SERINC2, SCRIB, ERF, APP, MPRIP, CIC, ZMIZ2, SURF4, PRR12, ARHGEF11, NUCB1,
HNRNPL, PKP3, ANAPC2, GNB2, TRAF7, REXO1, UBA1, PRRC2A, CENPB, PTMS, NUMA1, SMG5, UBE2Z, SCAF1, TBC1D9B, RANGAP1, ZDHHC5, MYO1C, DAPK3, SLC9A1, GIT1, CEP170B, CHMP4B, KLF16, PTPN23,
INPPL1, DNM2, CAPN15, TMEM259, GRINA, PIEZO1, ADAM15, BCAR1, SREBF2, PLXNB2, POLR2A, HNRNPUL1, TNPO2, TTYH3, VAV2, LAMP1, GNB1, NHSL3, PIP5K1C, PLCB3, EIF4G1, AKT1S1, BTBD2, PKM, CAPNS1,
PSMD3, JUP, SDF4, SENP3, FAM168B, PRPF19, HDLBP, PNPLA6, ITPR3, SLC27A4, NELFB, CCAR2, AKT1, SLC7A1, NECTIN2, CNOT12, PRKCSH, DNAJC5, GPR107, MLEC, PRPF8, SEPTIN9, HUWE1, DDR1, RAB1B,
BSG, ARF3, CDC42EP1, LRRC59, TMEM132A, LSR, DAG1, CHPF, KDM5C, GTF3C1, AGRN, CLUH, ZC3H7B, GNA11, PTBP1, PTPRF, DVL3, GATAD2A, ATP1A1, CAPN1, ARHGAP35, ANKRD52, PCNX3, SUPT6H, UPF1,
ACTN4, FLII, SEC61A1, RAB35, ZNF865, SYMPK, ARFGAP1, CHERP, LASP1, HDGF, LMNB2, AP3D1, SEC16A, ABL1, NACC1, EPHB4, NOP9, RAD23B, CNOT3, BCL9L, BLTP2, CDK16, SACK1H, EPN1, GAK,
SELENON, TRIM28, ATXN2L, CLPTM1, NFE2L1, CARM1, TMEM184B, CANT1, SZRD1, HCFC1, INTS1, NDST1, BAG6, U2AF2, NIBAN2, SKI, STRN4, RAI1, PLEKHM2, P4HB, TMEM63B, USP5, APH1A, CTNNA1, EIF3B
